Rett syndrome
Homo sapiens, Enrichr library Jensen DISEASES

Set type: genes associated with a disease
Resource: http://diseases.jensenlab.org/

Genes (14):
- ANKRD31 (ankyrin repeat domain 31)
- BDNF (brain derived neurotrophic factor)
- CXXC1 (CXXC finger protein 1)
- DLX5 (distal-less homeobox 5)
- DLX6 (distal-less homeobox 6)
- FMR1 (fragile X messenger ribonucleoprotein 1)
- FOXG1 (forkhead box G1)
- GLI3 (GLI family zinc finger 3)
- MBD6 (methyl-CpG binding domain protein 6)
- MECP2 (methyl-CpG binding protein 2)
- NTNG1 (netrin G1)
- NTNG2 (netrin G2)
- SIN3A (SIN3 transcription regulator family member A)
- UBE3A (ubiquitin protein ligase E3A)
